# cell proliferation involved in pronephros development

Organism: Xenopus laevis
Source: Gene Ontology annotations
Aspect: biological process
Evidence codes: IMP mutant phenotype

The multiplication or reproduction of cells, resulting in the expansion of the population in the pronephros.

Genes annotated directly (1):
- pax8.L (paired box 8 L homeolog): acts upstream of or within, IMP PMID:25446030

Identifier: GO:0039015
Synonyms: cell proliferation involved in pronephric kidney development
Parent terms: is a cell proliferation involved in kidney development; part of pronephros development
